# ZNF263

Organism: Homo sapiens
Source: Harmonizome dataset ChEA Transcription Factor Targets
Set type: transcription factor
Association: target gene-transcription factor associations from low-throughput or high-throughput transcription factor functional studies
Measurement: association by data aggregation

zinc finger protein 263.  (NCBI Entrez Gene Database, 10127)

Genes (71):
- ACACB (acetyl-CoA carboxylase beta)
- ANKRD9 (ankyrin repeat domain 9)
- APLP2 (amyloid beta precursor like protein 2)
- ASPH (aspartate beta-hydroxylase)
- ATP6V1B1 (ATPase H+ transporting V1 subunit B1)
- BOLA3 (bolA family member 3)
- CACNB3 (calcium voltage-gated channel auxiliary subunit beta 3)
- CAPRIN1 (cell cycle associated protein 1)
- CDK6 (cyclin dependent kinase 6)
- CGGBP1 (CGG triplet repeat binding protein 1)
- CSAD (cysteine sulfinic acid decarboxylase)
- CYB561 (cytochrome b561)
- DGCR6 (DiGeorge syndrome critical region gene 6)
- DHRS2 (dehydrogenase/reductase 2)
- DNAJB6 (DnaJ heat shock protein family (Hsp40) member B6)
- DUSP5 (dual specificity phosphatase 5)
- DYNLT1 (dynein light chain Tctex-type 1)
- EBI3 (Epstein-Barr virus induced 3)
- EID2 (EP300 interacting inhibitor of differentiation 2)
- EIF2S2 (eukaryotic translation initiation factor 2 subunit beta)
- ELAC2 (elaC ribonuclease Z 2)
- ELAPOR1 (endosome-lysosome associated apoptosis and autophagy regulator 1)
- ENG (endoglin)
- FAM234A (family with sequence similarity 234 member A)
- FOXA1 (forkhead box A1)
- GDF15 (growth differentiation factor 15)
- GPBP1L1 (GC-rich promoter binding protein 1 like 1)
- GPER1 (G protein-coupled estrogen receptor 1)
- H3-3B (H3.3 histone B)
- HACL1 (2-hydroxyacyl-CoA lyase 1)
- IL27RA (interleukin 27 receptor subunit alpha)
- ITGB4 (integrin subunit beta 4)
- ITPKA (inositol-trisphosphate 3-kinase A)
- KIF1B (kinesin family member 1B)
- KLF4 (KLF transcription factor 4)
- KRT10 (keratin 10)
- LAMA1 (laminin subunit alpha 1)
- LAMA5 (laminin subunit alpha 5)
- LMBR1 (limb development membrane protein 1)
- METTL5 (methyltransferase 5, N6-adenosine)
- MKRN1 (makorin ring finger protein 1)
- MRPL36 (mitochondrial ribosomal protein L36)
- MYL5 (myosin light chain 5)
- MYOM1 (myomesin 1)
- NFIX (nuclear factor I X)
- OAF (out at first homolog)
- PCNX1 (pecanex 1)
- PCSK9 (proprotein convertase subtilisin/kexin type 9)
- PLAAT3 (phospholipase A and acyltransferase 3)
- PLCD3 (phospholipase C delta 3)
- PMP22 (peripheral myelin protein 22)
- PMS2P3 (PMS1 homolog 2, mismatch repair system component pseudogene 3)
- POP7 (POP7 ribonuclease P/MRP subunit)
- PPIH (peptidylprolyl isomerase H)
- PRSS21 (serine protease 21)
- PTPRF (protein tyrosine phosphatase receptor type F)
- PURB (purine rich element binding protein B)
- RALY (RALY heterogeneous nuclear ribonucleoprotein)
- RBM15 (RNA binding motif protein 15)
- RGS10 (regulator of G protein signaling 10)
- SCAMP1 (secretory carrier membrane protein 1)
- SIPA1 (signal-induced proliferation-associated 1)
- SLC3A2 (solute carrier family 3 member 2)
- SLC7A5 (solute carrier family 7 member 5)
- SNAPC2 (small nuclear RNA activating complex polypeptide 2)
- SQLE (squalene epoxidase)
- SUPT3H (SPT3 homolog, SAGA and STAGA complex component)
- TFRC (transferrin receptor)
- TRAK1 (trafficking kinesin protein 1)
- TXLNA (taxilin alpha)
- WDR54 (WD repeat domain 54)

Link: http://www.ncbi.nlm.nih.gov/gene/10127
